Relations of Homo sapiens PLD6 in curated interaction databases, through Pathway Commons

PLD6 interacts with AAAS (BioGRID) [PMID 35007762]; ABHD12 (BioGRID) [PMID 35007762]; ACOT9 (BioGRID) [PMID 35007762]; ACSL1 (BioGRID) [PMID 35007762]; ACTR2 (BioGRID) [PMID 35007762]; ADCY8 (BioGRID) [PMID 33961781]; AKAP1 (BioGRID) [PMID 34079125]; ARL10 (BioGRID) [PMID 35007762]; ATAD1 (BioGRID) [PMID 35007762]; ATP12A (BioGRID) [PMID 33961781]; ATP2C1 (BioGRID) [PMID 35007762]; ATP6V1H (BioGRID) [PMID 35007762]; C3AR1 (IntAct/BioGRID) [PMID 28514442, 33961781]; C3orf52 (BioGRID) [PMID 33961781]; CANX (BioGRID) [PMID 35007762]; CCNF (BioGRID) [PMID 36114006]; CHPF (BioGRID) [PMID 35007762]; CHPF2 (BioGRID) [PMID 35007762]; CHRNA3 (BioGRID) [PMID 33961781]; CHRNA4 (BioGRID) [PMID 33961781]; CHRNB4 (BioGRID) [PMID 33961781]; CLGN (BioGRID) [PMID 35007762]; CNDP2 (BioGRID) [PMID 35007762]; COQ8A (BioGRID) [PMID 35007762]; CPSF3 (BioGRID) [PMID 35007762].
PLD6 interacts with CPT1A (BioGRID) [PMID 35007762]; CTPS1 (BioGRID) [PMID 35007762]; CYB5D2 (BioGRID) [PMID 35007762]; CYRIB (BioGRID) [PMID 35007762]; DDX39A (BioGRID) [PMID 35007762]; DGCR2 (BioGRID) [PMID 33961781]; DIPK2A (BioGRID) [PMID 35007762]; DNAJC11 (BioGRID) [PMID 35007762]; DYM (BioGRID) [PMID 35007762]; EHMT1 (BioGRID) [PMID 28803780]; EHMT2 (BioGRID) [PMID 28803780]; EIF2B3 (BioGRID) [PMID 35007762]; EIF4A2 (BioGRID) [PMID 35007762]; ELAVL1 (BioGRID) [PMID 19322201]; EMC1 (BioGRID) [PMID 35007762]; ENTPD6 (BioGRID) [PMID 35007762]; ERAL1 (BioGRID) [PMID 35007762]; ERLEC1 (BioGRID) [PMID 35007762]; ERP29 (BioGRID) [PMID 35007762]; ESYT1 (BioGRID) [PMID 35007762]; EXD2 (BioGRID) [PMID 35007762]; FUCA2 (BioGRID) [PMID 35007762]; GAA (BioGRID) [PMID 33961781]; GANAB (BioGRID) [PMID 35007762]; GARS1 (BioGRID) [PMID 35007762].
PLD6 interacts with GCN1 (BioGRID) [PMID 35007762]; GFM1 (BioGRID) [PMID 35007762]; GFM2 (BioGRID) [PMID 35007762]; GFPT1 (BioGRID) [PMID 35007762]; GGT7 (BioGRID) [PMID 33961781]; GNAI3 (BioGRID) [PMID 35007762]; GNPAT (BioGRID) [PMID 35007762]; GTPBP2 (BioGRID) [PMID 35007762]; HACD3 (BioGRID) [PMID 35007762]; HM13 (BioGRID) [PMID 35007762]; HNRNPH2 (BioGRID) [PMID 35007762]; HSP90AB4P (BioGRID) [PMID 35007762]; HSP90B2P (BioGRID) [PMID 35007762]; HSPA1A (BioGRID) [PMID 35007762]; HSPA1B (BioGRID) [PMID 35007762]; HSPA5 (BioGRID) [PMID 33961781, 35007762]; HSPA7 (BioGRID) [PMID 35007762]; HYOU1 (BioGRID) [PMID 35007762]; IL27RA (IntAct/BioGRID) [PMID 28514442, 33961781]; IMPA2 (BioGRID) [PMID 35007762]; ITGB1 (BioGRID) [PMID 35007762]; ITM2C (BioGRID) [PMID 35007762]; JMJD8 (BioGRID) [PMID 33961781]; KCNC4 (IntAct/BioGRID) [PMID 28514442, 33961781]; KCNS3 (IntAct/BioGRID) [PMID 28514442, 33961781].
PLD6 interacts with LGALS3BP (BioGRID) [PMID 35007762]; LRP11 (BioGRID) [PMID 35007762]; LRP3 (BioGRID) [PMID 33961781]; LRRC1 (BioGRID) [PMID 35007762]; LRRC55 (BioGRID) [PMID 33961781]; MAGEE2 (IntAct/BioGRID) [PMID 28514442]; MAIP1 (BioGRID) [PMID 35007762]; MANBA (BioGRID) [PMID 35007762]; MGST3 (IntAct/BioGRID) [PMID 29568061]; MICB (BioGRID) [PMID 33961781, 35007762]; MME (IntAct/BioGRID) [PMID 28514442]; MSH5 (BioGRID) [PMID 33961781]; MTCH2 (BioGRID) [PMID 32877691]; NME3 (BioGRID) [PMID 35007762]; NPEPPS (BioGRID) [PMID 35007762]; NUP160 (BioGRID) [PMID 35007762]; NUP43 (BioGRID) [PMID 35007762]; NUP85 (BioGRID) [PMID 35007762]; NXPH4 (BioGRID) [PMID 35007762]; OCIAD1 (BioGRID) [PMID 32877691]; OPA1 (BioGRID) [PMID 35007762]; OS9 (BioGRID) [PMID 35007762]; P2RX4 (BioGRID) [PMID 26186194]; P4HB (BioGRID) [PMID 35007762]; PBXIP1 (BioGRID) [PMID 33961781].
PLD6 interacts with PCBP3 (BioGRID) [PMID 33961781]; PCNA (BioGRID) [PMID 28803780]; PCSK6 (BioGRID) [PMID 35007762]; PEX19 (IntAct/BioGRID) [PMID 26186194, 28514442, 33961781]; PEX3 (BioGRID) [PMID 34079125]; PFAS (BioGRID) [PMID 35007762]; PFKP (BioGRID) [PMID 35007762]; PGM3 (BioGRID) [PMID 35007762]; PHB1 (BioGRID) [PMID 35007762]; PHB2 (BioGRID) [PMID 35007762]; PIGK (BioGRID) [PMID 35007762]; PLD3 (BioGRID) [PMID 35007762]; PLOD1 (BioGRID) [PMID 35007762]; PPP6R1 (BioGRID) [PMID 35007762]; PRPSAP1 (BioGRID) [PMID 35007762]; PRUNE1 (BioGRID) [PMID 35007762]; PSMB2 (BioGRID) [PMID 35007762]; RAB34 (BioGRID) [PMID 35007762]; RAB5C (BioGRID) [PMID 35007762]; RACK1 (BioGRID) [PMID 35007762]; RGP1 (BioGRID) [PMID 35007762]; RHOT2 (BioGRID) [PMID 32877691]; RO60 (BioGRID) [PMID 35007762]; SCN4A (BioGRID) [PMID 33961781]; SCPEP1 (BioGRID) [PMID 35007762].
PLD6 interacts with SEC22B (BioGRID) [PMID 35007762]; SEC63 (BioGRID) [PMID 35007762]; SEL1L (BioGRID) [PMID 35007762]; SERPINH1 (BioGRID) [PMID 35007762]; SFN (IntAct/BioGRID) [PMID 26186194, 28514442, 33961781]; SIDT2 (BioGRID) [PMID 33961781]; SKIC3 (BioGRID) [PMID 35007762]; SLC25A46 (BioGRID) [PMID 28057766]; SLC9A6 (IntAct/BioGRID) [PMID 28514442, 33961781]; SPPL2B (IntAct/BioGRID) [PMID 28514442, 33961781]; SRPRA (BioGRID) [PMID 35007762]; TCIRG1 (BioGRID) [PMID 33961781]; TDRKH (BioGRID) [PMID 33961781, 35007762]; THTPA (BioGRID) [PMID 35007762]; TMEM11 (BioGRID) [PMID 35007762]; TOMM20 (IntAct/BioGRID) [PMID 29568061]; TRABD (BioGRID) [PMID 35007762]; TRIM32 (BioGRID) [PMID 35007762]; TTYH1 (BioGRID) [PMID 33961781]; TUBA1C (BioGRID) [PMID 35007762]; TUBA3C (BioGRID) [PMID 35007762]; TUBB2B (BioGRID) [PMID 35007762]; TUBB4B (BioGRID) [PMID 35007762]; TXNDC16 (BioGRID) [PMID 35007762]; UCK2 (BioGRID) [PMID 35007762].
PLD6 interacts with UGDH (BioGRID) [PMID 35007762]; UGGT1 (BioGRID) [PMID 35007762]; UHRF1 (BioGRID) [PMID 28803780]; USP30 (BioGRID) [PMID 35007762]; XPO7 (BioGRID) [PMID 35007762]; ZNG1A (BioGRID) [PMID 35007762].